Organism: Homo sapiens
Source: Human Phenotype Ontology gene annotations

Genes with this phenotype in their diseases (3):
- GATA2 (GATA binding protein 2): monocytopenia with susceptibility to infections (OMIM:614172)
- STAT1 (signal transducer and activator of transcription 1): Mendelian susceptibility to mycobacterial diseases due to partial STAT1 deficiency (OMIM:614892, 1/2)
- IFNGR1 (interferon gamma receptor 1): autosomal dominant mendelian susceptibility to mycobacterial diseases due to partial IFNgammaR1 deficiency (OMIM:615978)

Phenotype: Recurrent mycobacterium avium complex infections
Increased susceptibility to mycobacterial avium complex infections as manifested by recurrent episodes of mycobacterial infection.
Identifier: HP:0011275
Parent terms: is a Recurrent mycobacterial infections
